# swimming behavior

Organism: Gallus gallus
Source: Gene Ontology annotations
Aspect: biological process
Evidence codes: IEA electronic annotation

The response to external or internal stimuli that results in the locomotory process of swimming. Swimming is the self-propelled movement of an organism through the water.

Genes annotated directly: involved in, IEA (4):
SLC30A4, BLOC1S6, OTOP1, BLOC1S5

Identifier: GO:0036269
Synonyms: swimming behaviour
Parent terms: is a locomotory behavior
